Organism: Macaca mulatta
Source: Gene Ontology annotations
Aspect: biological process
Evidence codes: IBA biological aspect of ancestor; IEA electronic annotation

Genes annotated directly (6):
- ASL (argininosuccinate lyase): involved in, IEA; IBA
- ASS1 (argininosuccinate synthase 1): involved in, IEA; IBA
- A0A1D5Q0Q7: involved in, IBA; IEA
- LOC702037 (argininosuccinate synthase): involved in, IBA; IEA
- NAGS (N-acetylglutamate synthase): involved in, IEA; IBA
- OTC (ornithine transcarbamylase): involved in, IBA

GO term: L-arginine biosynthetic process
The chemical reactions and pathways resulting in the formation of arginine, 2-amino-5-(carbamimidamido)pentanoic acid.
Identifier: GO:0006526
Synonyms: arginine anabolism; arginine biosynthesis; arginine formation; arginine synthesis
Parent terms: is a arginine metabolic process; is a glutamate family amino acid biosynthetic process
